Disease: skin fold (abnormality)
Species: Homo sapiens
Database: DisGeNET, all sources
UMLS: C1399793
Class: Anatomical Abnormality

Score below 0.1, mostly text-mined (21):
- ANGPT1 (angiopoietin 1)
- XIAP (X-linked inhibitor of apoptosis)
- FOXL2 (forkhead box L2)
- CD14 (CD14 molecule)
- CD36 (CD36 molecule (CD36 blood group))
- ACE (angiotensin I converting enzyme)
- FAT1 (FAT atypical cadherin 1)
- IL6 (interleukin 6)
- LMNA (lamin A/C)
- LPO (lactoperoxidase)
- MC4R (melanocortin 4 receptor)
- MC5R (melanocortin 5 receptor)
- CXCL9 (C-X-C motif chemokine ligand 9)
- PTPN11 (protein tyrosine phosphatase non-receptor type 11)
- VDR (vitamin D receptor)
- ADIPOQ (adiponectin, C1Q and collagen domain containing)
- TECR (trans-2,3-enoyl-CoA reductase)
- MAPRE2 (microtubule associated protein RP/EB family member 2)
- CDON (cell adhesion associated, oncogene regulated)
- ADIPOR1 (adiponectin receptor 1)
- PPP1R2C (PPP1R2 family member C)
